NYX (Homo sapiens): relations recorded in MSigDB transcription factor motif sets

NYX has its expression controlled by HAND1; HLF; ITGAL; MEIS1; NFIL3; NR1H4; PITX2; SMAD3.